# very-long-chain (3R)-3-hydroxyacyl-CoA dehydratase activity

Organism: Drosophila melanogaster
Source: Gene Ontology annotations
Aspect: molecular function
Evidence codes: IEA electronic annotation; ISS sequence or structural similarity

Catalysis of the reaction: a very-long-chain (3R)-3-hydroxyacyl-CoA = H2O + a very-long-chain (2E)-enoyl-CoA. This reaction is the third (dehydration) step of the four-step fatty acid elongation cycle in the endoplasmic reticulum that extends fatty acids of C-16 or longer with an additional 2-C unit.

Genes annotated directly (2):
- Hacd1 (3-hydroxyacyl-CoA dehydratase 1): enables, IEA; ISS
- Hacd2 (3-hydroxyacyl-CoA dehydratase 2): enables, IEA; ISS

Identifier: GO:0102158
Synonyms: very-long-chain 3-hydroxyacyl-CoA dehydratase activity
Parent terms: is a (2E)-enoyl-CoA hydratase activity
